# frizzled binding

Organism: Canis lupus familiaris
Source: Gene Ontology annotations
Aspect: molecular function
Evidence codes: IBA biological aspect of ancestor; IEA electronic annotation

Binding to a frizzled (fz) receptor.

Genes annotated directly (1):
- RSPO3 (R-spondin 3): enables, IBA

Genes annotated directly: enables, IEA (14):
- BAMBI (BMP and activin membrane bound inhibitor)
- CCDC88C (coiled-coil domain containing 88C)
- CTHRC1 (collagen triple helix repeat containing 1)
- DVL3 (dishevelled segment polarity protein 3)
- FZD1 (frizzled class receptor 1)
- GOPC (golgi associated PDZ and coiled-coil motif containing)
- LRP6 (LDL receptor related protein 6)
- MYOC (myocilin)
- SFRP1 (secreted frizzled related protein 1)
- WNT10B (Wnt family member 10B)
- WNT3 (Wnt family member 3)
- WNT4 (Wnt family member 4)
- WNT7B (Wnt family member 7B)
- WNT9B (Wnt family member 9B)

Genes annotated directly: enables, IBA; IEA (18):
DVL1, DVL2, RNF43, WNT1, WNT10A, WNT11, WNT16, WNT2, WNT2B, WNT3A, WNT5A, WNT5B, WNT6, WNT7A, WNT8A, WNT8B, WNT9A, ZNRF3

Identifier: GO:0005109
Synonyms: fz binding
Parent terms: is a G protein-coupled receptor binding
